# 19081245-Table4

Organism: Homo sapiens
Source: Harmonizome dataset GeneSigDB Published Gene Signatures
Set type: PubMedID
Association: gene-PubMedID associations by PubMedID of publication reporting gene signature
Measurement: association by data aggregation

Genes (19):
- ANXA2P2 (annexin A2 pseudogene 2)
- ATP5ME (ATP synthase membrane subunit e)
- COXFA4L3 (cytochrome c oxidase associated subunit FA4L3)
- CXCL1 (C-X-C motif chemokine ligand 1)
- CXCL8 (C-X-C motif chemokine ligand 8)
- HLA-G (major histocompatibility complex, class I, G)
- IER3 (immediate early response 3)
- IGHA1 (immunoglobulin heavy constant alpha 1)
- IGHG1 (immunoglobulin heavy constant gamma 1 (G1m marker))
- IGKC (immunoglobulin kappa constant)
- JCHAIN (joining chain of multimeric IgA and IgM)
- LYZ (lysozyme)
- OLFM4 (olfactomedin 4)
- PHLDA2 (pleckstrin homology like domain family A member 2)
- RPL22L1 (ribosomal protein L22 like 1)
- S100A4 (S100 calcium binding protein A4)
- SERPINB5 (serpin family B member 5)
- SFN (stratifin)
- TFF3 (trefoil factor 3)

Study: PMID:19081245
Link: http://genesigdb.org/genesigdb/signaturedetail.jsp?signatureId=19081245-Table4
